photoreceptor cell R6 stalk
Drosophila melanogaster, Alliance of Genome Resources curated wild-type expression

Any eye photoreceptor cell stalk (FBbt:00005883) that is part of some photoreceptor cell R6 (FBbt:00004223).

Identifier: FBbt:00005889
Parent terms: is a eye photoreceptor cell stalk; part of photoreceptor cell R6

Genes expressed here (1):
- crb (crumbs): (adult stage, immunohistochemistry) PMID:14724125
